negative regulation of osteoblast proliferation
Macaca mulatta, Gene Ontology annotations

Any process that stops, prevents or reduces the rate or extent of osteoblast proliferation.

Identifier: GO:0033689
Synonyms: down regulation of osteoblast proliferation; down-regulation of osteoblast proliferation; downregulation of osteoblast proliferation
Parent terms: is a negative regulation of cell population proliferation; is a regulation of osteoblast proliferation
Regulates: negatively regulates osteoblast proliferation
Aspect: biological process
Evidence codes: IEA electronic annotation

Genes annotated directly: involved in, IEA (9):
ATRAID, EIF2AK2, GDPD2, GREM1, MN1, NELL1, PLXNB1, SFRP1, SMAD3
